Compound: THIOPENTAL SODIUM
Species: Homo sapiens
Database: DSigDB
Evidence: PubChem bioassay activity

Targets (1):
- CYP3A4 (cytochrome P450 family 3 subfamily A member 4): Potency 6.3096 uM
